Relations of Homo sapiens RARRES1 in curated interaction databases, through Pathway Commons

RARRES1 interacts with ATF6 (BioGRID) [PMID 33961781]; DAPP1 (BioGRID) [PMID 33961781]; EHMT1 (BioGRID) [PMID 33961781]; EHMT2 (BioGRID) [PMID 33961781]; EPS15 (BioGRID) [PMID 33961781]; GJB5 (BioGRID) [PMID 33961781]; ITPKC (BioGRID) [PMID 33961781]; KHDRBS1 (BioGRID) [PMID 33961781]; KHDRBS3 (BioGRID) [PMID 33961781]; LRIG3 (BioGRID) [PMID 33961781]; METAP2 (BioGRID) [PMID 33961781]; OSBPL6 (BioGRID) [PMID 33961781]; RAPGEF6 (BioGRID) [PMID 33961781]; SPINK2 (IntAct) [PMID 31886233]; SULF2 (BioGRID) [PMID 33961781]; TPX2 (BioGRID) [PMID 33961781]; WIZ (BioGRID) [PMID 33961781]; ZBTB10 (BioGRID) [PMID 33961781]; ZNF318 (BioGRID) [PMID 33961781]; ZNF609 (BioGRID) [PMID 33961781]; ZNF644 (BioGRID) [PMID 33961781].